Relations of Homo sapiens RBM27 in curated interaction databases, through Pathway Commons

RBM27 interacts with ACTR2 (IntAct/BioGRID) [PMID 26496610]; AR (IntAct/BioGRID) [PMID 33640491]; ATG16L1 (BioGRID) [PMID 30196744]; AURKA (BioGRID) [PMID 32989298]; BAG2 (BioGRID) [PMID 33961781]; BAP1 (BioGRID) [PMID 35446349]; BHLHA15 (BioGRID) [PMID 33961781]; BMI1 (IntAct) [PMID 34316702]; BRD4 (BioGRID) [PMID 32416067]; CBX3 (BioGRID) [PMID 34079125]; CCNF (BioGRID) [PMID 36114006]; CDK9 (BioGRID) [PMID 26209609]; CELF1 (BioGRID) [PMID 29395067]; CHCHD10 (IntAct/BioGRID) [PMID 28514442, 33961781]; CHCHD2 (BioGRID) [PMID 33961781]; CHST8 (IntAct/BioGRID) [PMID 26186194, 28514442]; CIT (BioGRID) [PMID 31586073]; CLEC3A (IntAct/BioGRID) [PMID 28514442, 33961781]; CYCS (BioGRID) [PMID 33961781]; DDRGK1 (BioGRID) [PMID 32807901]; DDX54 (BioGRID) [PMID 33961781]; DHX40 (BioGRID) [PMID 34079125]; DHX8 (BioGRID) [PMID 34079125]; DOT1L (BioGRID) [PMID 35850772]; DTX2 (BioGRID) [PMID 35198878].
RBM27 interacts with DUSP23 (IntAct/BioGRID) [PMID 28514442]; EGLN3 (BioGRID) [PMID 26972000]; ELAVL1 (BioGRID) [PMID 29395067]; EP300 (BioGRID) [PMID 33742100]; ESR1 (IntAct/BioGRID) [PMID 31527615]; EZH1 (BioGRID) [PMID 33961781]; FHL2 (BioGRID) [PMID 33961781]; FUOM (IntAct/BioGRID) [PMID 28514442]; GLDC (BioGRID) [PMID 34244482]; GNL2 (BioGRID) [PMID 33961781]; GNLY (BioGRID) [PMID 33961781]; GTF3C2 (IntAct/BioGRID) [PMID 28514442]; H2AB2 (BioGRID) [PMID 33961781]; H2AB3 (BioGRID) [PMID 33961781]; H2AC4 (BioGRID) [PMID 27248496]; H2AC8 (BioGRID) [PMID 27248496]; H2AJ (BioGRID) [PMID 33961781]; H4C1 (BioGRID) [PMID 30804502]; H4C11 (BioGRID) [PMID 30804502]; H4C12 (BioGRID) [PMID 30804502]; H4C13 (BioGRID) [PMID 30804502]; H4C14 (BioGRID) [PMID 30804502]; H4C15 (BioGRID) [PMID 30804502]; H4C16 (BioGRID) [PMID 30804502]; H4C2 (BioGRID) [PMID 30804502].
RBM27 interacts with H4C3 (BioGRID) [PMID 30804502]; H4C4 (BioGRID) [PMID 30804502]; H4C5 (BioGRID) [PMID 30804502]; H4C6 (BioGRID) [PMID 30804502]; H4C8 (BioGRID) [PMID 30804502]; H4C9 (BioGRID) [PMID 30804502]; HDLBP (BioGRID) [PMID 36244648]; HEXIM1 (BioGRID) [PMID 29845934]; HNRNPA1 (BioGRID) [PMID 34079125]; HNRNPH1 (BioGRID) [PMID 26760575]; ID2 (IntAct/BioGRID) [PMID 28514442]; IKZF5 (IntAct/BioGRID) [PMID 28514442]; JMJD6 (IntAct/BioGRID) [PMID 28514442]; JUN (IntAct) [PMID 25609649]; KBTBD4 (BioGRID) [PMID 33417871]; KDF1 (BioGRID) [PMID 32239614]; LINC02910 (BioGRID) [PMID 33961781]; LUC7L (IntAct/BioGRID) [PMID 26186194, 28514442, 33961781]; MED4 (IntAct/BioGRID) [PMID 25281560]; MPLKIP (BioGRID) [PMID 22939629]; MRPL53 (BioGRID) [PMID 22939629]; MRPS28 (BioGRID) [PMID 22939629]; MYC (BioGRID) [PMID 30415952, 36424410]; NAA40 (BioGRID) [PMID 33916271]; NCBP1 (BioGRID) [PMID 26344197].
RBM27 interacts with NCBP3 (IntAct) [PMID 32960270]; NDC80 (BioGRID) [PMID 33961781]; NDUFA2 (BioGRID) [PMID 22939629]; NDUFA7 (BioGRID) [PMID 22939629]; NEUROG3 (BioGRID) [PMID 33961781]; NR2C2 (BioGRID) [PMID 30463901]; NUP35 (BioGRID) [PMID 32344865]; NUP50 (BioGRID) [PMID 34079125]; NXF1 (BioGRID) [PMID 29395067]; PCF11 (BioGRID) [PMID 26344197]; PDHA1 (IntAct/BioGRID) [PMID 29128334]; PHLPP1 (BioGRID) [PMID 33397691]; PINK1 (BioGRID) [PMID 31300519]; PLEKHA4 (BioGRID) [PMID 31091453]; POU5F1 (BioGRID) [PMID 26687479]; PRM2 (BioGRID) [PMID 33961781]; RAF1 (BioGRID) [PMID 36244648]; RC3H1 (BioGRID) [PMID 30209976]; RC3H2 (BioGRID) [PMID 30209976]; RNASEH1 (BioGRID) [PMID 33961781]; RNF111 (IntAct/BioGRID) [PMID 28514442]; RNF4 (BioGRID) [PMID 29180619]; RPA1 (BioGRID) [PMID 24332808]; RPA2 (BioGRID) [PMID 24332808]; RPA3 (BioGRID) [PMID 24332808].
RBM27 interacts with SEPTIN9 (BioGRID) [PMID 30975701]; SFPQ (IntAct/BioGRID) [PMID 28514442]; SGTA (BioGRID) [PMID 35543156]; SIRT6 (BioGRID) [PMID 34244565]; SNRNP70 (BioGRID) [PMID 29802200]; SP7 (IntAct/BioGRID) [PMID 35140242]; SPCS1 (BioGRID) [PMID 33961781]; SRPK1 (IntAct/BioGRID) [PMID 28514442, 32707033, 33961781]; SRPK2 (IntAct/BioGRID) [PMID 32707033, 33961781]; STAU1 (BioGRID) [PMID 36232890]; SUMO1 (BioGRID) [PMID 33961781]; TAGLN (BioGRID) [PMID 22939629]; TBL2 (BioGRID) [PMID 22939629]; TERF2IP (BioGRID) [PMID 34079125]; TEX101 (IntAct/BioGRID) [PMID 30097533]; THOC1 (IntAct/BioGRID) [PMID 26496610]; THOC7 (IntAct/BioGRID) [PMID 26496610]; TIMM44 (BioGRID) [PMID 22939629]; TIPARP (BioGRID) [PMID 35439318]; TMEM223 (IntAct/BioGRID) [PMID 28514442]; TNFRSF13B (IntAct/BioGRID) [PMID 28514442, 33961781]; TNPO3 (BioGRID) [PMID 35271311]; TRIM25 (BioGRID) [PMID 29117863]; TRIM33 (BioGRID) [PMID 36261009]; TRIM37 (BioGRID) [PMID 32908313].
RBM27 interacts with TRIM67 (BioGRID) [PMID 36215168]; TXN (IntAct) [PMID 34237247]; UBL4A (BioGRID) [PMID 22939629]; VDAC3 (BioGRID) [PMID 22939629]; VIRMA (BioGRID) [PMID 29507755]; VPS33B (BioGRID) [PMID 29778605]; XRCC6 (BioGRID) [PMID 30585729]; YWHAZ (IntAct/BioGRID) [PMID 26496610]; ZC3H11A (BioGRID) [PMID 22939629]; ZC3H18 (BioGRID) [PMID 29298432]; ZFC3H1 (IntAct/BioGRID) [PMID 26496610]; ZRANB1 (BioGRID) [PMID 35944360].
RBM27 is in a complex with MTREX (IntAct) [PMID 14681455, 31950173, 35048984]; PABPN1 (IntAct) [PMID 14681455, 31950173, 35048984]; ZC3H3 (IntAct) [PMID 14681455, 31950173, 35048984]; ZFC3H1 (IntAct) [PMID 14681455, 31950173, 35048984].